A1CF
Homo sapiens, miEAA, NPInter mature

microRNAs (34):
hsa-miR-1197 hsa-miR-1206 hsa-miR-1258 hsa-miR-126-3p hsa-miR-1279 hsa-miR-1284 hsa-miR-1299 hsa-miR-146a-3p hsa-miR-182-3p hsa-miR-205-3p hsa-miR-217-5p hsa-miR-30a-3p hsa-miR-30b-3p hsa-miR-30c-1-3p hsa-miR-30d-3p hsa-miR-30e-3p hsa-miR-326 hsa-miR-330-3p hsa-miR-374a-3p hsa-miR-374b-3p hsa-miR-4261 hsa-miR-4320 hsa-miR-433-3p hsa-miR-488-3p hsa-miR-494-3p
hsa-miR-509-3p hsa-miR-518c-3p hsa-miR-568 hsa-miR-593-3p hsa-miR-622 hsa-miR-651-5p hsa-miR-656-3p hsa-miR-7-2-3p hsa-miR-875-3p
